H3K9ac_mammary epithelial cell_hg19_1
Homo sapiens, Harmonizome dataset ENCODE Histone Modification Site Profiles

Set type: histone modification site profile
Association: gene-histone modification site profile associations by modification of histone near gene in cell line
Measurement: histone DNA-binding by ChIP-seq

Genes (2162):
ALG3, ADSL, ADO, CCDC126, ALG10B, CAND1, COL8A1, CHCHD10, CASP2, COX18, ANGPTL5, TMEM267, ACAP3, C4orf51, CLPTM1L, ADSS2, AOPEP, ADGRG1, AFMID, AP5Z1, CCAR1, CDKL2, CHKB, BACE1, BMPR1B,
CASD1, AP2M1, CISD1, MYG1, ARHGAP26, CHKA, CIMIP2C, COPS2, ATP5MF, CD2AP, ANO4, BET1, BTN2A2, ALCAM, SLIRP-OT1, CIB1, ADAMTS7, BCL2L2, CENPI, CCT5, CLDND1, COL6A4P1, CCNK, ARHGEF2, AKTIP,
CCDC157, CCDC43, CFAP97, ANKH, KNL1, ALDH7A1, CC2D2B, BMAL2, CHCHD4, CHST2, COG8, MTNAP1, CIMIP5, APC, ARAP2, CACHD1, BICDL1, AKAP11, CBR4, APBA1, AUP1, ASB7, BOD1, CDK13, BID,
AMMECR1L, ATL2, ADK, ARFGAP1, AHDC1, CFAP300, AGR2, ADAMTSL5, AP3M1, ACBD6, CLPB, IFT38, CCT6A2P, ATP5PO, CCDC62, COL4A1, ADPRH, ARID5B, AP2B1, ADIPOR1, CA2, C1S, ARL1, COL5A2, ABCB8,
CNST, ADCK2, BEX4, UTP4, ATP6AP2, C15orf62, ACTR3B, BUB1, CDK2AP2, CLNS1A, ADM, MRNIP, ASTE1, BOLA1, ARHGEF26-AS1, ANKRD50, CLCC1, CAPZB, ATAD5, CASZ1, ALG14, ZNG1B, CEPT1, CHCHD1, ILRUN,
CASP10, AATF, ANKRD11, ARHGAP5-AS1, ZNF22-AS1, C16orf95, BROX, CCDC66, ALAS1, VSIR, CEP120, TEDC2, AAR2, CLDN12, COPE, BBS1, AXDND1, CCDC106, CERS5, CKLF-CMTM1, CBLC, BCL7B, COG1, ARMC8, COG7,
CDCA7, ASB5, AGPAT1, BARD1, ARSK, ANP32B, CHERP, ARTN, AHCTF1, ARFGEF2, BCO2, APOO, C22orf39, ANKRD24, AQP3, APOM, BUB3, BRMS1L, CCDC18, AKR1C1, CORIN, SNHG32, CAP2, ACOT13, ASS1,
BRCA2, BCAT1, CHAF1B, AKR1B15, BLOC1S3, CAPN7, ATP12A, CLEC16A, ATP6V0A1, C6orf89, BRWD3, CHP1, CNOT7, CD24, CCDC169-SOHLH2, ODAD3, ARV1, CNEP1R1, CAMSAP2, COX7A2, CH25H, ACTN1, CBLB, CLIP1, CENPH,
CORO1C, CLN6, ATF5, ARHGDIB, ANKRD28, CLN3, AJAP1, ASNSD1, C19orf47, C12orf43, COPRS, CCDC171, BLOC1S4, CENPF, CCDC82, C1orf53, ACTR10, ARL4A, S1PR3, BEND6, CAMK4, LINC02872, AP4M1, BEST4, CHMP1B,
CNOT1, BCL7C, MICOS13, B9D2, CARINH, AFAP1L1, AGBL3, ADAM10, CCDC34, CMBL, MIX23, ARHGAP32, BTN3A3, C1orf220, CENPL, COG6, AHCYL2, SVBP, AVEN, ANXA3, ARMC9, BTG3, C9orf72, TIMM29, CFAP69,
CCDC14, AKAP13, ALG2, COL18A1, CHN2, CA5B, COPS4, CHM, CAAP1, SHFL, SHLD1, ABHD17C, CDC123, C1orf35, ATAD2B, CEP104, ACVR1, BASP1, CCDC134, ACTMAP, CDC42EP3, CPLANE1, CCDC86, CBL, CDKL5,
ARSD, CCDC124, CNTD1, CYBC1, BAK1, CAMK2D, APPBP2, BMI1, BCAT2, FMC1, ADPGK, CCDC169, BAG2, ANAPC11, AP5S1, CHTF18, COA7, CLTCL1, C8G, ADAMTS3, AMER1, COX10, C3orf62, C12orf60, BICD2,
ARPC1A, CECR7, CENPS-CORT, ACBD5, ADGRE5, COMMD10, ATF7IP, C6orf62, COPG1, FSAF1, COMTD1, CLDN20, BFAR, ARL6, CEP295, BAIAP2, ACLY, BAG4, CFAP263, COMT, C14orf119, CLEC5A, CAB39, COBLL1, ANKS6,
AP2A1, ACTA2, CIROZ, CCSER2, ASCC1, CDH24, AGO4, ANKRD37, BSN-DT, MIR646HG, CES2, B3GAT3, CLASP1, CHCHD3, ATP13A2, ARSI, AP3D1, CATSPERD, ACIN1, FAM174C, BIN3, CCDC69, ASPM, CCT3, AK9,
COQ10A, ARHGEF3, ARPC4-TTLL3, BCAP29, GPRASP3, CNIH4, CAMK2G, RMP64, CHST6, CHIC1, CCND1, COX7A2L, ABCA12, AKR1D1, ASPHD1, APBA3, ACVR1C, AZIN1, ADGRF3, CCDC112, COX7B, CCDC28B, ANKK1, PRMT2IP, ARHGEF39,
FERRY3, COX5A, CLOCK, CALML3, CLDN17, KICS2, ARL5B, ANAPC16, CCNL1, BABAM1, ATG16L2, LIAT1, CHPT1, HROB, AQR, CDCA5, ATP5F1D, ACO2, ALOXE3, APPL2, CCNB1IP1, AGFG2, AFTPH, CFAP210, ASIC1,
CASP8, ATG9A, ACOT8, CEP55, AASDH, CDK11B, ARPC4, C2orf69, C19orf44, CCL27, ANKEF1, CCNG1, CDCA7L, CEP89, CDC14A, C3orf52, CACNB3, ARMCX5, ACOX1, CCDC57, ATP6V1C1, ATRX, CAPRIN1, AMFR, ACTB,
C11orf65, ABHD18, ASH2L, TRMO, CCDC142, ABCD1, CZIB, ATOX1, COX11, BBS5, RAB5IF, CAMLG, COMMD1, ARMC2, AP1AR, CFAP77, C17orf100, C4orf46, CNDP2, C15orf40, ADCY3, COA4, CAMTA2, ADAR, ACSS2,
CD68, CLTC, GET3, APOBEC3F, ANKRD13A, ABHD17B, TEDC1, CLASP2, CEP72, C8orf44, INAVA, CDC23, CCSER1, CABIN1, ATP1A1-AS1, ADIPOR2, CNPY4, SPMIP4, CBX5, CAT, COMMD4, CEP41, AMDHD1, CLCN4, AP4S1,
CARD10, AKAP8, AK2, SPOUT1, ATP9A, ABCC1, ARFRP1, AGAP3, CIDECP1, ARMH1, APMAP, C7orf57, BNIP2, C5orf63, ARPP19, ALAD, ADAMTSL1, CDK7, ANLN, ADGRF4, NAXE, BDNF-AS, ACADS, NKAPD1, ATG3,
AK5, ARPIN, CARS1, CFAP45, BNIP3, ASCC2, BTBD9, ASH1L, ALMS1, ARPC3, ALDH16A1, CELF6, AP5M1, CD59, BRWD1-AS1, CD99P1, CERT1, ANKRD34A, BTN3A1, C2orf68, CCT6B, CDR2L, ARMC7, ATXN2L, VPS50,
CLMN, ATP5PF, ABLIM3, AKR1A1, CDH3, ARL6IP6, COIL, AMT, RLIG1, AGRP, CCDC136, CAPN5, ARFIP2, ARL14, CEP57, ATF7, ART3, CLK4, ADAM19, ANKRD6, CDC42SE1, TLE5, C17orf75, CDK16, ANKRD36,
C11orf24, ADGRA3, CEP152, AIP, CCDC6, ATXN3, ABAT, CDK12, ACAD9, ARHGEF26, CEP85, ANKS1B, AANAT, INTS15, CCDC32, AADAT, ANKRD16, BAX, CACNA2D1, C3orf38, CDKN2D, BICD1, ARHGAP29, BAZ1A, ARHGAP8,
ARID4B, ARHGAP5, C21orf91, CFLAR-AS1, ADD1, CPAP, ABCA1, RMC1, B4GALT5, CCDC146, ASF1B, AGO1, ZFTA, NCBP3, CCDC47, MTRES1, BANF1, BRPF1, CLPX, CCDC110, ADAMTS9-AS2, CLCA2, BNIP3L, CLCN3, CNKSR3,
AHSA1, C15orf61, MAPDA, CA11, COQ2, ARK2N, CNKSR1, ASB1, ATP6V1E1, DMAC2, ARHGAP40, CEP290, AKIRIN1, STMP1, BCL2L12, ANKRD13C, CARD6, CDNF, ARHGAP10, COX6A1, BLNK, COL4A6, CHRNB1, ASB9, CHMP4B,
ATXN1, AP3M2, LINC02875, APOL6, BLOC1S5, ARRDC4, CACYBP, CDC20, ATP6V0B, BLOC1S6, AMPD3, COPS8, CNNM4, BIRC5, CABYR, CNPY2, AURKB, AJUBA, BTBD1, AARD, C1R, COA8, CCNJ, BBS12, ANKZF1,
CCDC9B, CDKN2B-AS1, CDKN3, ATP7A, CD200, CEP44, CEP170, ARAF, ALDH1B1, ARHGAP22, ARHGAP4, DNAAF8, ACVR2B, ARID5A, COPA, ARF3, ATF3, CRYBG1, ARPC1B, COX16, CAP1, AIRIM, ADAM8, CCDC38, POPDC1-AS1,
CBX7, ALDH9A1, CCNT1, ADGRG6, ACTR5, COX4I1, TMEM266, BET1L, BOLA3-DT, CD8A, AMZ2P1, AKIRIN2, C1orf198, CCNJL, ANKRD22, CFAP44, CFAP126, ACSM3, CBLN3, CLTA, C8orf58, CRYBG2, CFAP61, ATG5, ARCN1,
BAHD1, AKAP7, ATP8B3, ACCS, CBR3, ARL14EP, ARHGEF12, C5orf22, ABCB6, CEP170B, CCNA1, ATP6V1G2, CCT6A, ATG2B, CD276, ABCB9, CFAP70, B3GALT2, CHST12, ADNP2, CCNG2, ADHFE1, ODAD1, CCDC93, ATP5ME,
BOK-AS1, CASC2, CCDC167, COX5B, ASF1A, COPS7A, CCNDBP1, ANTXR2, CDC34, ACBD3, BRINP1, AHCYL1, ASL, ANKRD42, BRF2, CDPF1, SPRING1, ATMIN, ANAPC5, CENPS, C5orf52, PALM2AKAP2, B3GALT6, CNTROB, CDK4,
COPS7B, ALS2CL, CBR1, ADAT2, CENPO, ALDH6A1, ADGRE2, C14orf93, ABRACL, C10orf88, BCAP31, CA9, CASP4, COL27A1, ASAH2B, BPTF, ACTR2, ATXN10, AMN1, MACIR, AK8, AFF4, APOOL, ACTG1, CEP15,
ACSF3, CLIC4, ARHGAP17, MAIP1, RIMOC1, ANKAR, ALYREF, CDK2, CARF, CIRBP, CCNYL1, CCDC138, RPP38-DT, CCND2, CHCHD2, CGRRF1, ALKBH5, ANKRD54, AK1, ARHGAP11B, CHD4, COPG2, CERS2, ATP6AP1, ATM,
BCL11A, BMP6, CCS, ARHGAP21, AASDHPPT, BOK, CIRBP-AS1, ATXN2, BCL2L11, ACD, CDKL3, DCPH1, CLIP4, ARNT, BLOC1S1, AREG, ATP6V0D2, CDK9, CSTPP1, ARHGAP24, CDK17, APBB3, C9orf43, CDON, FAM241A,
CLHC1, CACUL1, CGN, ARL4D, C21orf58, CD302, COX6B2, CEP192, ADAMTS6, ATP5F1B, VPS35L, PCOTH, ARFGAP2, ALOX15B, APOL2, B2M, B3GNT2, CENPP, CBX3, ARHGAP27, C9orf163, ALG11, CFAP298, LINC02693, ZNG1C,
AAGAB, BNIP1, ATAD2, YJU2, CFAP276, CMPK1, ABCB7, PAXX, BCL11B, CLDN23, CCT8, CDC42BPG, CKAP5, CNTF, TMEM268, BIRC2, CMIP, IFTAP, ABCC5, AXIN1, C19orf25, B4GALT3, BORCS6, ABHD12, BMS1P4,
C6orf52, SAMTOR, CFAP410, ARPC5L, CENPBD1P, CLYBL, ARF4, CEBPZ, AURKAIP1, BRD8, BTBD10, CHEK1, HDHD5-AS1, CD40, BHLHE41, ANXA8L1, BLOC1S2, ANAPC13, ANAPC1, BOC, ALG1, ACY1, C8orf44-SGK3, COG2, ARHGAP18,
CDC37, CACFD1, CA13, ATP5MJ, ABHD5, ACOT1, ABHD10, CC2D2A, BORA, ACSL1, ANKRD44, C8orf48, AMDHD2, ABCC4, AP1S1, C19orf73, GRK2, LINC03042, BMP1, CCDC121, CEP162, SNHG28, ASPN, CEP78, CD82,
CFAP418, BCKDHB, ANKFY1, ANKRD9, CORO1B, ADGRL2, CALCRL, BTN2A1, ADORA2B, JHY, COA1, CHCHD5, C18ORF21, CASP8AP2, C4orf36, CLCN5, CFAP97D1, ARAP3, AFAP1, ASPHD2, ABHD4, COMMD9, ATP2B4, CMTM3, CLEC2B,
CLDN4, ATP11A, CHST3, ACADSB, ATOH7, CMC1, C10orf95, ARMC6, ATE1, CFAP52, ABCB10, C19orf33, BMPR1A, ARHGEF18, CDCA2, ACOT7, ALKBH1, AKAP1, BPNT1, ASB13, AP1M1, ANKLE2, CCDC148, ATP11B, C9orf85,
CASP14, BBS2, CAPN2, CD109, CLUHP3, ARL9, ARGLU1, BMAL1, BCO1, ALDH1L1, BBLN, CDK2AP1, EPCIP-AS1, YWHAH-AS1, CARHSP1, ACVR2A, ARHGAP12, ASB8, ARIH2OS, CBX4, ATP6V0E2, XTBD1, CAPRIN2, CCP110, ATP5MF-PTCD1,
ACAA2, CEP76, ANGPTL4, CCDC39, ALDH1A3, INTS13, ARL13B, C11ORF48, ZNG1A, ARIH2, BACC1, BLVRA, ALDH1L2, BTN2A3P, C1orf52, ACADM, ADNP, CLPTM1, BAMBI, BRME1, CLASRP, ACOT2, C2CD2L, ATP5MC1, CHI3L2,
BLCAP, GPAT3, ARL10, CHCHD6, ARHGEF37, CCDC80, CCDC163, CGGBP1, ATIC, SLF1, ABHD17A, CLCN7, ACAA1, CHEK2, CCDC88A, APPL1, CCR10, ABTB3, C7orf25, CFAP53, CCDC186, CDKN2C, ABT1, ADIRF, BTBD19,
AZIN2, AP1M2, APTX, CCDC28A, CD47, CDC5L, CCDC170, API5, ABTB1, CA5BP1, CCND3, ANP32A, CHSY1, BCL2L2-PABPN1, CABLES2, BAZ1B, ADAT1, CEP250, CDC42BPA, CD74, COL13A1, CIRSR, B3GLCT, CAPG, ARFGEF3,
BEX2, CD164, BTD, CNKSR2, AGTRAP, ANK3, CHFR, CHAMP1, SELENOH, AGBL5, ARPC2, C5orf46, BSG, ARL6IP1, ACTN3, BACH1, C1QTNF6, BCAS2, BCKDK, SPACA9, CAPNS2, BTN3A2, BZW1, APCDD1, ABCD3,
ATL1, CMSS1, MIR1915HG, ACSL4, BATF2, CFAP68, ACOX3, MTRFR, CHAC1, ARL8A, CAPZA1, COA5, COQ4, CLSPN, CDC14B, CHLSN, CIMIP6, ATP5F1E, AQP11, CHD1L, CETN2, COX19, ANKRD33B, ABI1, C3orf18,
AEBP2, C9orf40, CDC42, CCDC97, C2orf15, ARMCX1, TSLIG2, DOCK8-AS1, ASAH1, HPF1, CDKAL1, PHAF1, ANKRD26, C3, B9D1, CASP7, CKAP2, ANAPC7, CCDC25, AKAP10, APBB1, APOBEC3B, CANT1, CLP1, ATP5MC3,
CLIP2, BRMS1, ADI1, ABCE1, CDIP1, CAMSAP3, CDK5R1, ARMC3, ACTR3, CDC42EP5, ARL2-SNX15, ATG4D, C11orf71, AMBRA1, ADAMTS12, BSCL2, CAD, ANXA7, BAG1, CDC73, ATG12, CHD8, CALHM2, AARS2, RNF32-DT,
CCDC137, C1orf216, C8orf76, ATP5PD, COG4, SMIM29, CD63, CDH1, CORO7, NOPCHAP1, ARHGAP19, CLDN1, CYREN, COG3, CLDN25, B4GALT6, ARF5, BRCC3, CCDC152, AP2A2, CEP350, CNPPD1, ABCG1, ATXN7L3B, COASY,
AFAP1L2, AUH, C5orf24, CELSR2, BRPF3, ADCK5, B4GALT7, CEBPG, CCDC9, CCDC50, AP1S2, CCDC22, ACAD8, APIP, C2CD2, CIAPIN1, CEP135, CA14, AARSD1, BTF3L4, ARFGAP3, BSDC1, MISO1, AP1B1, CAV2,
CMTM4, ACP2, ERG28, CDK5, CISH, CETN4P, CD58, CNOT3, CDADC1, CBFB, CDC25A, DMAC2L, CNN3, COX20, TRAPPC14, ALDH18A1, C1orf122, ARRDC3, DNAAF19, ALG9, ANKRD18A, ANO9, ARRB2, ADH5, AFG3L1P,
ANXA9, ATR, CCDC12, CCDC102A, BIRC3, CBX8, ARHGEF11, CCDC85C, CD70, CDHR1, AP3B1, AP3S2, COQ8A, C2orf76, ABHD2, ABCG2, CDC20B, BAP1, ATP8A1, CATSPERG, AKAP17A, COX6C, BCL2A1, CHST7, ANAPC4,
AP1G1, CCDC71L, BMS1, CALM3, CATSPER2P1, ARMC10, CNN2, CDS2, CCDC40, ODR4, CASKIN2, CIDEA, GATD3, CNOT6L, ARL6IP4, BTG4, CCDC90B, ACVR1B, ABL1, ARID1A, ADAM15, CHTOP, CARD16, ABCD2, ABHD3,
AFF1, BAG5, ACOT9, CMC4, CFAP119, C9orf78, ANO8, CCDC159, ARFGEF1, CDH4, CLPP, CHMP6, BTC, DGLUCY, C2CD3, ATF2, ARG2, BTBD8, ACO1, CCDC174, ATXN7L2, B4GALT2, CCNI, CNIH1, KYAT1,
ABLIM2, CDH11, CLUH, ARHGAP42, ANKRD39, ANXA5, CBX1, CEBPA, BUB1B, C10orf67, BCAM, CFAP299, COPS3, CAV1, AUNIP, AIFM2, CMAHP, CDCA8, ARHGDIA, CCPG1, ALKBH7, CEACAM1, AKAP9, BCAR3, CABLES1,
CDC42SE2, ACKR3, C1QBP, C1QTNF2, CHD6, ANO10, CEMIP, BLM, ATXN1L, BCDIN3D, BRF1, ADPRM, ANKHD1-EIF4EBP3, BACE2, ATRN, CLEC9A, CEP57L1, ATF6B, CHRAC1, CCDC78, ATP6V1F, ATP5MC2, CDCA3, ACSS1, ACY3,
CAMTA1, CENPM, CBARP, COQ3, BTAF1, ABHD11, ACP3, ATP2A2, CHAC2, C6orf132, CORO7-PAM16, COL7A1, B4GALNT3, AKT1, AURKA, BCL7A, COMMD6, CCDC180, ATAD3B, ARID3B, CAST, ACER2, ASPH, BECN1, BRD7,
CHD7, CD55, ALG8, LTAP1, CFL1, AP4B1, COPS6, ARHGEF28, CC2D1B, ATP5MG, ABCA7, CHMP5, ARPIN-AP3S2, CDK6, ATG16L1, KYAT3, AK7, ALKBH2, FIRRM, BLVRB, BUD31, TMEM250, ACYP2, BRD4, AP1G2,
C11orf91, COL17A1, APEH, ACSF2, ATP6V1D, CADM1, CDC7, CANX, APEX2, DRC2, CEP131, ANXA6, ACAP2, APH1A, CDK18, CC2D1A, ZNG1E, CARM1, CIART, BRI3BP, CAPZA2, AHI1, ACSL3, BBS10, CFAP58,
CMYA5, BYSL, CNTNAP3B, C12orf42, ANK2, CACNB1, CISD2, ARHGAP31, CKAP2L, CCT7, CHMP1A, CHST15, BMPR2, AGPS, BCCIP, AAAS, BRIX1, ADRA2B, AKR1B1, CDV3, ANGEL2, ADGB, CCDC51, C16orf86, SPMIP3,
CDK11A, ADRM1, CCM2, ANAPC2, ACBD4, ANKRD19P, FAAP24, C8orf74, ALDH3A2, COX6B1, AIDA, C1orf159, AIG1, ADAMTS15, CCNL2, ARL2, TRIR, CDC25B, COQ6, AGFG1, AMZ2, CEBPD, COL4A2, ATPAF1, CFAP73,
CNTNAP1, ARHGEF10, COX14, ATRIP, CITED2, ANTXRL, AGK, ABHD15, ABCA5, SGF29, BMERB1, CBX6, COA6, CCNT2, COPB1, ARHGEF17, AP3S1, BCKDHA, CALR3, ACAD11, ACP1, ADCY6, CHST11, CFAP20, ADAMTS1,
RTRAF, CALR, AGRN, CEMP1, CALU, CEP126, CCNO, BANP, ARL15, ARIH1, ANKRD29, CDC26, CHD9, COX15, KCNJ5-AS1, CNOT2, CENPC, COL16A1, AGAP11, POLR1G, BORCS7-ASMT, CAMK2N2, CCDC102B, CCDC122, PIERCE1,
FAAP100, C8orf33, RBIS, CHMP3, CCT4, CCDC24, C6orf120, MOSMO, CNBP, CCDC61, ADISSP, CFLAR, APOBEC3G, ACER3, BTBD6, CEP95, AMPD2, BRD3, BRAP, CBS, ASPSCR1, BAZ2A, CCDC15, CHKB-CPT1B, AGPAT5,
ASB3, BDH2, CASC3, COPS5, BZW2, CDC27, CHPF, COMMD8, APAF1, CEP63, C6orf141, ATP6V1A, CAMKMT, C2orf42, ATG2A, POPDC1, ALKBH6, CEP83, DIPK2A, CDK8, ABTB2, CAB39L, CDCA4, B3GNT3, BMF,
ACTR8, AKAP5, AGAP1, CAPN8, ASXL1, AK4, NAXD, CDC37L1, BUD13, CIB2, BBIP1, CBX3P2, C1orf115, RIOX1, ARID4A, CFAP184, CARNMT1, AKAP8L, CDCP1, ARSA, ATP6V1B2, APRT, CEP112, ANKDD1A, ATPAF2,
CEP70, CDKN2A, ANTXR1, ANKHD1, ACTBL2, CAMK1D, CATSPERE, BLZF1, CDHR2, CALCOCO2, ATP10D, ATXN7L3, CBFA2T2, ARHGAP23, ADAM17, A2ML1, ACYP1, ATAD1, AK3, C19orf12, CFL1P1, ARRDC1-AS1, ANGPT1, ANO1, CCDC120,
AMD1, CDK5RAP2, ACAD10, CCDC127, CCDC92, ACTRT3, CCNF, C1QTNF1, ATN1, ARFIP1, CMTM7, BPGM, CIT, BSN, CCT6A3P, UQCC6, CAMKK2, VMA22, ATG7, HDIP1, CD83, AAK1, CFAP43, C12orf75, ANAPC10,
AP4E1, ATAD3A, CNTN1, ANKRD12, ANGEL1, ABCF2, C11orf58, COQ10B, C1orf50, BDKRB2, BFSP1, CHAF1A, CAPNS1, CNOT8, ABHD8, ABHD13, ARID3A, CKLF, CORO2A, BBOF1, EPOP, AGA, C1RL-AS1, CNNM2, ATG4B,
APOC1, ANKRA2, CCDC71, PEX39, APOA2, B4GALT4, CENPQ, FIMP1, BMP4, BRWD1, BOLA3, CLDN7, ANKMY2, ACADVL, AIMP2, CHURC1, C1RL, CCDC87, ANKRD36B, AKIP1, ALKBH3, B3GNT1, NOCT, ASAP3, BTBD7,
CALD1, B3GALNT1, ADARB1, CAPN15, AKT1S1, CD99L2, BOP1, CALM1, CFL2, COL4A5, NDUFAF8, ASCC3, BICC1, CORO1A, CDK10, ARF1, ARRDC2, AP1S3, BABAM2, ANKS3, CAPS2, ATXN7L1, CHCHD7, C1D, ARRDC1,
CHRNA5, C2CD5, ARHGAP19-SLIT1, TWNK, CCDC8, ARSB, CMPK2, AIFM1, ADAMTS9, RTL10, CA12, ABI2, CCDC7, ABL2, CDC6, C4orf33, ANXA11, APH1B, ACAT1, CNTLN, AIMP1, CMAS, METTL26, RUSF1, APLF,
BBS4, CHTF8, PRXL2C, CNOT11, CHORDC1, COPB2, SPINDOC, CCSAP, ADPRS, AGPAT3, AGO3, CCDC117, BIRC6, COMMD7, CDC42EP2, ATP1B1, CERCAM, C5orf15, CEP19, TOP6BL, ANKRD53, CNOT4, BRIP1, DEMA1, BRCA1,
CNOT6, CD274, CMTM6, CDC42EP4, BTRC, CENPV, ANKRD40, AGL, CLTB, ADAT3, ACTR1A, CENPE, CD151, C2CD4D, C1GALT1, B3GNT8, CELF1, ANKRD17, COG5, ARL3, FAM241B, BEND3, ARMC1, CDKN2B, ARL16,
CNP, CCNC, ARHGEF40, AFG3L2, CDKL1, ATP6V1H, BRK1, ASXL2, CFDP1, CENPB, C20orf144, C1orf56, BIK, ARAP1, CDIPT, CDC45, ANKRD2, ODAPH, CD46, ACP6, AGBL2, ADCK1, C19orf53, CCDC83, BOD1L1,
CDKN2AIP, GPAT4, ATF7IP2, ABCA11P, ADCY4, AKAP12, BAD, CELSR1, BPHL, CKS2, CNOT10, CCNE2, COL6A1, ALG12, BCLAF1, CCNA2, CD2BP2, CFAP20DC, ARMCX6, ABCD4, ALDOC, BCS1L, ANKRD49, ARSJ, C16orf46,
CLK1, CHMP4C, CGB7, B3GNT5, AZI2, ABCF3, COTL1, BCR, AKT3, CERS4, C17orf58, AHSA2P, CARS2, CETN3, CHURC1-FNTB, ALDOA, COL1A1, ATF6, B4GALNT1, CEP97, ASNS, ATP6V0CP3, ACTL7A, AMACR, COX17,
COLGALT1, CCNB2, ATP8B1, AXL, CHIC2, CLK2, ATG4A, CISD3, GOLM2, ARMC5, ADAM9, CENPA, ALPK1, CHST4, ARMCX5-GPRASP2, AKNA, BLOC1S1-RDH5, ATG10, CLCF1, ACTR1B, ANG, CDC40, CASP6, CKAP4, ATP6V0D1,
ADAMTSL4, BANF2, UQCC4, CCDC77, ABHD6, CCDC59, CCT2, ATRAID, ATG101, CHST10, BRD1, BMP2K, AAMP, CFAP57, BMPER, BBOX1, COPZ1, APEX1, CMTM8, APOBEC3C, WDCP, CAMSAP1, C19orf48P, CCDC184, CLCN6,
BKGD, GON7, BCAS4, DNAI7, BRAT1, AP3B2, CEP68, ARID2, CLINT1, ARL8B, CNPY3, C18orf54, CDC42BPB, CINP, ALKBH4, CIAO1, CCDC13, COMMD5, AKT2, CASP3, AGTPBP1, DNAAF9, COMMD3, ANP32E, BNC1,
CAPN1, AGGF1, CHMP4A, CIPC, EMSY, QTGAL, BTF3, AAMDC, ANKRD31, BTG2, CDAN1, ANKRD10, AARS1, C12orf71, BCL2, CARD19, ATP5F1C, CALB2, CDK20, ALOX12P2, ALS2, ATP1B3, ALG10, ADH7, BRAF,
ATP9B, ANKRD13D, WASHC3, ATG13, ATP7B, CHMP2B, ANXA4, CALCOCO1, AGPAT2, COMMD2, CDA, CDK19, ARHGAP11A, ATP6V0A2, BRI3, CERS6, CDT1, CFAP206, CMC2, CMTR1, B3GNT4, CDIN1, C22orf23, BMP2, CNIH3,
CLU, ATF1, CLCN2, COQ8B, CFAP36, ALG6, CAMK2N1, ARMCX3, ACTL6A, CHPF2, ANKRD27, BAIAP2L1, C1orf174, BTBD3, COL12A1, MCUB, BLOC1S5-TXNDC5, ATG4C, AKR7A2, C11orf52, CCBE1, DEPP1, ANO6, BORCS7, ASB16-AS1,
ACAT2, CDK1, CDK5RAP3, CENPK, ARPC5, BCL3, HAPSTR1, COA3, BCL2L13, CENPW, CENATAC, ARMH3, CACTIN, BDP1, ADGRF1, CENPN, AVL9, ATL3, BBS9, CHD3, COMMD3-BMI1, CCDC107, AREL1, CDC25C, C1orf21,
B3GALNT2, ATP6V0C, BCL10, REX1BD, BIVM, CDC16, CBLL1, COQ5, C1GALT1C1, CDK5RAP1, ACTR6, AGO2, CMTR2, CCAR2, ALKBH8, CITED4, CNNM3, ASAP1, CELSR3, CHUK, ATXN7, APLP2, ACACA, ARHGEF38, CAPN10,
BACH2, ATP6V0E1, ANKRD52, BBS7, ATP5PB, BCAS3, CEP164, AASS, CD81, ADA, ASB6, CASP9, HIKESHI, BAZ2B, CBY1, ANKS1A, ALG13, CAGE1, CLBA1, ANAPC15, ATP2C1, BRD9, GRK3, AVPI1, ARHGAP1,
ATP2A1, ARL5A, ATP13A1, AGPAT4, CCDC74A, ANKIB1, CIC, CADPS2, ATG14, CERK, DORIP1, YJU2B, CARD8, CDS1, C5orf34, ARL2BP, CDR2, C20orf96, ADCY9, AFAP1-AS1, CLN8, AP2S1, CLMB, AACS, CCDC150,
COQ9, CLSTN1, BBX, CLMP, ATP5F1A, AOX1, CD320, ATP5IF1, CEP85L, CCNB1, ABCC10, ATF4
